Organism: Homo sapiens
Source: Enrichr library lncHUB lncRNA Co-Expression
Set type: genes whose expression correlates most with the named gene across public RNA-seq samples
Resource: https://amp.pharm.mssm.edu/lnchub/

Genes (100):
- SMIM34 (small integral membrane protein 34)
- TMEM72 (transmembrane protein 72)
- RETREG1 (reticulophagy regulator 1)
- SDHA (succinate dehydrogenase complex flavoprotein subunit A)
- AIFM1 (apoptosis inducing factor mitochondria associated 1)
- PAQR5 (progestin and adipoQ receptor family member 5)
- SLC43A2 (solute carrier family 43 member 2)
- SGK2 (serum/glucocorticoid regulated kinase 2)
- TMEM171 (transmembrane protein 171)
- GDA (guanine deaminase)
- SLC25A3 (solute carrier family 25 member 3)
- ARHGEF28 (Rho guanine nucleotide exchange factor 28)
- CA12 (carbonic anhydrase 12)
- SYNJ2BP (synaptojanin 2 binding protein)
- SLC16A7 (solute carrier family 16 member 7)
- ATP6V0D2 (ATPase H+ transporting V0 subunit d2)
- CYCS (cytochrome c, somatic)
- CLCNKB (chloride voltage-gated channel Kb)
- ANKDD1B (ankyrin repeat and death domain containing 1B)
- TSPAN33 (tetraspanin 33)
- HKDC1 (hexokinase domain containing 1)
- SULT1C2 (sulfotransferase family 1C member 2)
- RAB19 (RAB19, member RAS oncogene family)
- RBM47 (RNA binding motif protein 47)
- ATP6V1A (ATPase H+ transporting V1 subunit A)
- CISD1 (CDGSH iron sulfur domain 1)
- DSG2 (desmoglein 2)
- SUCLG1 (succinate-CoA ligase GDP/ADP-forming subunit alpha)
- SLC44A3 (solute carrier family 44 member 3)
- HNF4G (hepatocyte nuclear factor 4 gamma)
- SAMD5 (sterile alpha motif domain containing 5)
- MYO7B (myosin VIIB)
- GPRIN3 (GPRIN family member 3)
- OGDHL (oxoglutarate dehydrogenase L)
- BSND (barttin CLCNK type accessory subunit beta)
- EMX1 (empty spiracles homeobox 1)
- ACAT1 (acetyl-CoA acetyltransferase 1)
- TMEM213 (transmembrane protein 213)
- PDHA1 (pyruvate dehydrogenase E1 subunit alpha 1)
- UQCRC2 (ubiquinol-cytochrome c reductase core protein 2)
- CNPPD1 (cyclin Pas1/PHO80 domain containing 1)
- GIPC2 (GIPC PDZ domain containing family member 2)
- SCIN (scinderin)
- CDH16 (cadherin 16)
- ATP5F1A (ATP synthase F1 subunit alpha)
- C12orf75 (chromosome 12 open reading frame 75)
- ACOT11 (acyl-CoA thioesterase 11)
- DLD (dihydrolipoamide dehydrogenase)
- ATP1B1 (ATPase Na+/K+ transporting subunit beta 1)
- TFCP2L1 (transcription factor CP2 like 1)
- HNF1A (HNF1 homeobox A)
- OGDH (oxoglutarate dehydrogenase)
- ELOVL7 (ELOVL fatty acid elongase 7)
- USH1C (USH1 protein network component harmonin)
- LGR4 (leucine rich repeat containing G protein-coupled receptor 4)
- AUH (AU RNA binding methylglutaconyl-CoA hydratase)
- SLC3A1 (solute carrier family 3 member 1)
- FXYD6-FXYD2 (FXYD6-FXYD2 readthrough)
- CLRN3 (clarin 3)
- ZDHHC23 (zDHHC palmitoyltransferase 23)
- PRDM4 (PR/SET domain 4)
- COQ9 (coenzyme Q9)
- FNIP2 (folliculin interacting protein 2)
- LOC107983987 (small integral membrane protein 34B)
- MLEC (malectin)
- ATP5F1B (ATP synthase F1 subunit beta)
- NDUFS1 (NADH:ubiquinone oxidoreductase core subunit S1)
- HSD11B2 (hydroxysteroid 11-beta dehydrogenase 2)
- ATP6V0A4 (ATPase H+ transporting V0 subunit a4)
- PRKAB1 (protein kinase AMP-activated non-catalytic subunit beta 1)
- ESRRA (estrogen related receptor alpha)
- NCR3LG1 (natural killer cell cytotoxicity receptor 3 ligand 1)
- VDAC1 (voltage dependent anion channel 1)
- FXYD2 (FXYD domain containing ion transport regulator 2)
- PTGER3 (prostaglandin E receptor 3)
- CLCN5 (Cl-/H+ antiporter 5)
- DMRT2 (doublesex and mab-3 related transcription factor 2)
- ARHGAP24 (Rho GTPase activating protein 24)
- KIF13B (kinesin family member 13B)
- DLAT (dihydrolipoamide S-acetyltransferase)
- PPARGC1A (PPARG coactivator 1 alpha)
- KIF3B (kinesin family member 3B)
- PTPN3 (protein tyrosine phosphatase non-receptor type 3)
- NNT (nicotinamide nucleotide transhydrogenase)
- GPR35 (G protein-coupled receptor 35)
- SMIM24 (small integral membrane protein 24)
- PLEKHB2 (pleckstrin homology domain containing B2)
- TBC1D14 (TBC1 domain family member 14)
- STX3 (syntaxin 3)
- ACO2 (aconitase 2)
- UGT8 (UDP glycosyltransferase 8)
- CDKL1 (cyclin dependent kinase like 1)
- SLC22A2 (solute carrier family 22 member 2)
- SLC4A1 (solute carrier family 4 member 1 (Diego blood group))
- PPARA (peroxisome proliferator activated receptor alpha)
- DEFB1 (defensin beta 1)
- MAP3K21 (mitogen-activated protein kinase kinase kinase 21)
- EPS8 (EGFR pathway substrate 8, signaling adaptor)
- GCC2 (GRIP and coiled-coil domain containing 2)
- TBC1D1 (TBC1 domain family member 1)

Gene set: LINC01593
